microRNA set: CUUGUGU
Species: Mus musculus
Database: miEAA, miRBase Seed family mature

microRNAs (1):
- mmu-miR-669d-5p
